Organism: Homo sapiens
Source: Harmonizome dataset HPO Gene-Disease Associations
Set type: phenotype
Association: gene-phenotype associations by mapping disease genes to disease phenotypes
Measurement: association by data aggregation

Genes (13):
ABCC6, ACVRL1, APP, CPT2, ENG, JAK2, KIF1B, PDCD10, RET, SDHB, SDHD, SH2B3, VHL

Gene list: cerebral hemorrhage
Hemorrhage into the parenchyma of the brain. (Human Phenotype Ontology, HP_0001342)
Link: http://compbio.charite.de/hpoweb/showterm?id=HP:0001342
